Cell type: ULIT_135, allen brain
Species: Homo sapiens
Database: Human Reference Atlas ASCT+B tables
Located in: cerebral cortex
Organ: allen brain
References: Siletti, Kimberly et al. 2022. "Transcriptomic diversity of cell types across the adult human brain." bioRxiv. https://doi.org/10.1101/2022.10.12.511898; https://doi.org/10.1101/2022.10.12.511898

Gene markers (3):
PYDC2-AS1, COL22A1, CTD-2058B24.2
